# Fliedner-Zweier syndrome

Organism: Homo sapiens
Source: Alliance of Genome Resources disease annotations
Evidence codes: IAGP association of genotype and phenotype

A syndromic intellectual disability characterized by variable manifestations including mild intellectual disability, seizures, behavioral abnormalities, and skeletal and structural anomalies that has material basis in heterozygous mutation in the SCAF4 gene on chromosome 21q22.

Associated genes (1):
- SCAF4 (SR-related CTD associated factor 4): implicated, IAGP

Identifier: DOID:0070653
Synonyms: FZS; SCAF4-related syndromic intellectual disability
Parent terms: is a autosomal dominant disease; is a syndromic intellectual disability
